POLR3F (Homo sapiens): relations recorded in MSigDB transcription factor motif sets

POLR3F has its expression controlled by CEBPA; FOXF2; FOXJ2; FOXO4; POU2F1; SP1.